GO term: cyclin binding
Species: Gallus gallus
Database: Gene Ontology annotations
Description: Binding to cyclins, proteins whose levels in a cell varies markedly during the cell cycle, rising steadily until mitosis, then falling abruptly to zero. As cyclins reach a threshold level, they are thought to drive cells into G2 phase and thus to mitosis.
Identifier: GO:0030332
Parent terms: is a protein binding
Aspect: molecular function
Evidence codes: IBA biological aspect of ancestor; IEA electronic annotation; IPI physical interaction

Genes annotated directly (4):
- CDK14 (cyclin dependent kinase 14): enables, IBA; IEA
- CDK15 (cyclin dependent kinase 15): enables, IBA
- TOP2A (topoisomerase (DNA) II alpha): enables, IPI with PCNA PMID:11453553
- UBE3D (ubiquitin protein ligase E3D): enables, IBA; IEA

Genes annotated directly: enables, IEA (17):
- A0A8V0YYW8
- FBXW7 (F-box and WD repeat domain containing 7)
- NDC80 (NDC80, kinetochore complex component)
- CUL3 (cullin 3)
- PTCH1 (patched 1)
- CDK12 (cyclin dependent kinase 12)
- RACK1 (receptor for activated C kinase 1)
- CDK6 (cyclin dependent kinase 6)
- CDK2 (cyclin dependent kinase 2)
- USP2 (ubiquitin specific peptidase 2)
- POLN (DNA polymerase nu)
- MDFIC (MyoD family inhibitor domain containing)
- CDKN1B (cyclin dependent kinase inhibitor 1B)
- FBXO31 (F-box protein 31)
- CDK5RAP3 (CDK5 regulatory subunit associated protein 3)
- CDK13 (cyclin dependent kinase 13)
- HDAC3 (histone deacetylase 3)
